Sulfolobus islandicus filamentous virus (isolate Hveragerdi): curated Gene Ontology annotations
Source: UniProt-GOA
Evidence codes: IDA direct assay

DNA binding (molecular function, GO:0003677)
- SIFV0035 (Major capsid protein 2): enables, IDA PMID:32759221
- SIFV0036 (Major capsid protein 1): enables, IDA PMID:32759221

helical viral capsid (cellular component, GO:0019029)
- SIFV0035: located in, IDA PMID:32759221
- SIFV0036: located in, IDA PMID:32759221
